Organism: Homo sapiens
Source: Human Phenotype Ontology gene annotations

Genes with this phenotype in their diseases (4):
- EFNB1 (ephrin B1): craniofrontonasal syndrome (OMIM:304110)
- JKAMP (JNK1/MAPK8 associated membrane protein): neurodevelopmental disorder with seizures and impaired intellectual and language development (OMIM:621533, 1/1)
- UNC13A (unc-13 homolog A): intellectual developmental disorder with seizures and dysmorphic facies (OMIM:621457, 1/1)
- MAP3K7 (mitogen-activated protein kinase kinase kinase 7): cardiospondylocarpofacial syndrome (OMIM:157800, 1/1)

Phenotype: Hypoplastic nasal tip
Identifier: HP:0005278
Synonyms: Decreased size of nasal tip; Decreased size of tip of nose; Hypoplasia of tip of nose; Small nasal tip; Small tip of nose; Underdevelopment of nasal tip
Parent terms: is a Abnormal nasal tip morphology
